GO term: prospore membrane
Species: Candida dubliniensis CD36
Database: Gene Ontology annotations
Description: The prospore membrane is a double-membraned structure that extends from the cytoplasmic face of the spindle pole bodies to encompass the spindle pole bodies and the four nuclear lobes that are formed during meiosis. It helps isolate the meiotic nuclei from the cytoplasm during spore formation and serves as a foundation for the formation of the spore walls. An example of this component is found in Schizosaccharomyces pombe.
Identifier: GO:0005628
Synonyms: ascospore-type prospore membrane; FSM
Parent terms: is a membrane; part of ascospore-type prospore
Child terms with annotated genes: prospore membrane leading edge (1); prospore membrane spindle pole body attachment site (1)
Aspect: cellular component
Evidence codes: IEA electronic annotation

Genes annotated directly: located in, IEA (15):
- ACT1 (actin)
- CD36_12330 (uncharacterized protein)
- CD36_46130 (sorting nexin 1)
- CD36_60210 (ubiquitin-conjugating protein)
- CTR2 (low-affinity Cu transporter)
- HSE1 (ESCRT-0 subunit protein)
- MYO5 (myosin 5)
- PGA4 (1,3-beta-glucanosyltransferase)
- SEC1 (Sec1p)
- SEC14 (phosphatidylinositol/phosphatidylcholine transfer protein)
- SEC2 (guanine nucleotide exchange factor)
- SEC4 (Rab family GTPase)
- VPS17 (retromer subunit)
- VPS27 (ESCRT-0 subunit protein)
- YPT31 (Rab family GTPase)

Further genes annotated to more specific terms (1):
SSO2
